microRNA set: WP554 ACE Inhibitor Pathway
Species: Homo sapiens
Database: miEAA, miRWalk Pathways mature

microRNAs (15):
hsa-miR-1226-3p, hsa-miR-124-3p, hsa-miR-128-3p, hsa-miR-135a-5p, hsa-miR-142-3p, hsa-miR-148b-3p, hsa-miR-155-5p, hsa-miR-19b-3p, hsa-miR-21-5p, hsa-miR-24-3p, hsa-miR-26b-5p, hsa-miR-335-5p, hsa-miR-633, hsa-miR-744-5p, hsa-miR-802
